Myotis bechsteinii: curated Gene Ontology annotations
Source: UniProt-GOA
Evidence codes: ISS sequence or structural similarity

mitochondrial inner membrane (cellular component, GO:0005743)
- MT-CYB (Cytochrome b): located in, ISS
